# clozapine

Organism: Homo sapiens
Source: DrugCentral

Targets (42):
- ADORA3 (adenosine A3 receptor): pIC50 6.81; gpcr
- ADRA1A (adrenoceptor alpha 1A): pKi 8.1; gpcr
- ADRA1B (adrenoceptor alpha 1B): pKi 7.98; gpcr
- ADRA1D (adrenoceptor alpha 1D): antagonist; pKi 7.7; gpcr
- ADRA2A (adrenoceptor alpha 2A): pKi 7.154; gpcr
- ADRA2B (adrenoceptor alpha 2B): pKi 7.42; gpcr
- ADRA2C (adrenoceptor alpha 2C): pKi 8.54; gpcr
- ADRB1 (adrenoceptor beta 1): pKi 5.301; gpcr
- ADRB2 (adrenoceptor beta 2): pKi 5.783; gpcr
- AOX1 (aldehyde oxidase 1): pIC50 5.356; enzyme
- CALM1 (calmodulin 1): pIC50 4.7; cytosolic other
- CHRM1 (cholinergic receptor muscarinic 1): pIC50 8.181; gpcr
- CHRM2 (cholinergic receptor muscarinic 2): pKi 7.3; gpcr
- CHRM3 (cholinergic receptor muscarinic 3): pKi 7.591; gpcr
- CHRM4 (cholinergic receptor muscarinic 4): pEC50 7.222; gpcr
- CHRM5 (cholinergic receptor muscarinic 5): pKi 7.792; gpcr
- DRD1 (dopamine receptor D1): pKi 6.89; gpcr
- DRD2 (dopamine receptor D2): antagonist; mechanism of action; pKi 6.86; gpcr
- DRD3 (dopamine receptor D3): antagonist; pKi 6.59; gpcr
- DRD4 (dopamine receptor D4): antagonist; pKi 7.52; gpcr
- DRD5 (dopamine receptor D5): pKi 6.594; gpcr
- H1-0 (H1.0 linker histone): pKi 9; nuclear other
- HRH1 (histamine receptor H1): pKi 9.2; gpcr
- HRH2 (histamine receptor H2): pKi 6.815; gpcr
- HRH4 (histamine receptor H4): pKi 8.23; gpcr
- HTR1A (5-hydroxytryptamine receptor 1A): pKi 8.2; gpcr
- HTR1B (5-hydroxytryptamine receptor 1B): agonist; pKi 6.2; gpcr
- HTR1D (5-hydroxytryptamine receptor 1D): agonist; pKi 6.4; gpcr
- HTR1E (5-hydroxytryptamine receptor 1E): agonist; pKi 6.4; gpcr
- HTR1F (5-hydroxytryptamine receptor 1F): agonist; pKi 6.9; gpcr
- HTR2A (5-hydroxytryptamine receptor 2A): antagonist; mechanism of action; pKi 8.3; gpcr
- HTR2B (5-hydroxytryptamine receptor 2B): pKi 8.26; gpcr
- HTR2C (5-hydroxytryptamine receptor 2C): pKi 8.05; gpcr
- HTR3A (5-hydroxytryptamine receptor 3A): pKi 7.28; ion channel
- HTR5A (5-hydroxytryptamine receptor 5A): pKi 6; gpcr
- HTR6 (5-hydroxytryptamine receptor 6): pKi 7.95; gpcr
- HTR7 (5-hydroxytryptamine receptor 7): pKi 7.78; gpcr
- KCNH2 (potassium voltage-gated channel subfamily H member 2): pIC50 6.6; ion channel
- SIGMAR1 (sigma receptor chaperone 1): pIC50 5.2; membrane receptor
- SLC6A2 (solute carrier family 6 member 2): pKi 5.83; transporter
- SLC6A4 (solute carrier family 6 member 4): pKi 5.41; transporter
- UGT1A4 (UDP glucuronosyltransferase family 1 member A4): papp Km 4.208; enzyme
